# atrioventricular valve

Organism: Danio rerio
Source: Alliance of Genome Resources curated wild-type expression
Aspect: zebrafish anatomy

The atrioventricular valve has four distinct leaflets oriented anterior, posterior, left, and right of the atrioventricular orifice.

Genes expressed here (8):
- wnt9b (wingless-type MMTV integration site family, member 9B): (Hatching:Long-pec, RNA in situ) PMID:29056552
- notch1b (notch receptor 1b): (Hatching:Long-pec, RNA in situ) PMID:24441423; (Hatching:Long-pec, RNA in situ) PMID:19924233
- sgo1 (shugoshin 1): (Adult, RNA in situ) PMID:25282101
- mir23a-1 (microRNA 23a-1): (Adult, RNA in situ) PMID:21778427; (Larval:Day 4, RNA in situ) PMID:21778427
- bmp4 (bone morphogenetic protein 4): (Larval:Protruding-mouth, RNA in situ) PMID:18477685; (Larval:Protruding-mouth, RNA in situ) PMID:26301497; 4 more
- klf2a (KLF transcription factor 2a): (Larval:Day 4, RNA in situ) PMID:19924233; (Hatching:Long-pec, RNA in situ) PMID:29056552
- wnt2bb (wingless-type MMTV integration site family, member 2Bb): (Hatching:Long-pec, RNA in situ) PMID:16799568
- vcana (versican a): (Hatching:Long-pec, RNA in situ) PMID:16650823; (Hatching:Long-pec, RNA in situ) PMID:24441423

Identifier: ZFA:0005064
Parent terms: is a heart valve; part of cardiac ventricle; part of atrium
